# SETDB1 (SET domain bifurcated histone lysine methyltransferase 1) (part 2 of 5)

Organism: Homo sapiens
Source: GTRD 20.06
Method: at least one ChIP-seq meta-cluster of the factor in the promoter, -1000 to +100 bp from the transcription start site

Bound genes, continued:
NAA35, TTC23L-AS1, HEATR5B, MORC2, PLPP3, TBC1D31, CAMK2G, AP003393.1, FRMD6, CDKN1C, AC087752.3, ENSG00000230306, CASTOR3P, STX18-AS1, PAX9, ENSG00000233058, KCNK13, RPLP0, METTL23, RREB1, ZNF780B, PRIMPOL, HEATR6, COX8C, NOS3,
DNAJB5, CELF1, TRCR1, LARP1B, ARL1, SREBF1, ENSG00000255432, ENSG00000259171, HSPD1, AC074286.1, ENSG00000196295, SLC38A4-AS1, TTK, STX4, LINC01898, TCERG1, NSD2, VRK3, PSMA5, PRKCG, Z82244.1, THAP7-AS1, LIPC-AS1, P2RX7, AC004875.1,
CHRM3-AS2, MTFR2, PNP, FBRSL1, SPATS2L, HRCT1, USP44, PML, CCDC92, TM7SF2, PTMA, INSIG1, ZNF106, CTBP1-DT, INTS15, SHISA4, ARHGAP11B-DT, TUBA1B, RPL35A, NIPSNAP1, CCT8, YES1, PAGE5, DIRAS3, CNBD2,
CMTM4, PDZRN4, ZNF415, BARD1, EIF3G, RALGDS, ENSG00000141979, NDUFB7, AC139149.1, ZNF460, PIGT, ENSG00000231802, RAET1K, NUDCD3, MTCL1, RAB1A, CPSF4, HYLS1, PCDHB2, SERINC1, GPR3, CSF1, TNFRSF14, LCA5L, ATF7-NPFF,
CBR1, WDFY2, CCNT2, FBXL15, VIRMA-DT, ENSG00000249852, ZNF534, ZGRF1, DSN1, ENSG00000243479, RND2, YWHAQ, ENSG00000256963, AL449266.1, UBAC2-AS1, SH3KBP1, COPS8-DT, CCDC138, LAS1L, KLHDC1, BLTP3B, AP001970.1, NFE2, ZNF91, ENSG00000231294,
IBA57-DT, ENSG00000213297, ACTG1P19, C1orf198, ZDHHC8, TACO1, TRGV2, AL445531.1, AC105020.6, EBLN3P, DDX50, ENSG00000231102, ZNF514, RFX4, AARS2, AP003419.2, NDUFA12, CDR2-DT, IRF2BP1, LIN52, ENSG00000254590, FBXO10, MAGIX, TBC1D12, MRFAP1,
ENSG00000241095, MST1, ZNF562, LRRC46, ENSG00000273331, NR5A2, AC092143.2, SANBR, ENSG00000277830, SSR3, AC019254.1, SNX13, ENSG00000258568, AC022509.4, ARHGAP19, RETREG3, PCIF1, HNMT, AC009831.1, NAF1, RSAD2, GPC2, PFDN1, MSL2, NOM1,
COQ4, TLK2, PRMT2IP, RAB5IF, ADGRE3, HDLBP, AC127522.1, POM121, ENSG00000260005, NSDHL, CEP104, PFN2, PEX11A, ZHX3, LOC100506235, NRDE2, ENSG00000225205, FARSA, MCM10, AC245052.1, ABCA8, SLC11A1, MYL10, STRADA, MOB3C,
NEMP2-DT, RIPOR2, ENSG00000259130, ERI2, BUD31, PIDD1, SDR39U1, AC103740.2, SCAI, INTS4, MCMBP, NAA50, ENSG00000237922, ENSG00000255730, PAOX, RUVBL2, MRPS10, AL355001.2, PLEKHA4, LOC105376944, ENSG00000223546, AL136309.4, MED13, SF3A2, BAX,
WWTR1, ENSG00000233318, LOC101928392, SLC7A8, TPP2, ENSG00000259098, ZNF778, DMTF1-AS1, HSPA8, ENSG00000272195, MIR4656, EYA4, ATP6V0E2, RSPH1, FRG1HP, TM4SF1-AS1, VPS4B, FAM221A, DAB2IP, CLUL1, NAGA, DDX5, IL10RB, RNU4-57P, TYW5,
RN7SL471P, EPS15-AS1, BCAS3, ARHGEF16, ENSG00000279164, UST, PFN1, CERT1, TOR1AIP1, TRMT5, RPL18, GAPDH, BLOC1S5-TXNDC5, ENSG00000267261, PCNX4-DT, SLC10A5, ACADSB, MIR4521, RFX3, ENSG00000275784, ZDHHC4, SNHG19, CDC26, MIR3180-4, OSR2,
PRMT1, ZBTB46, TSN, MYL12A, VPS33B-DT, ENSG00000279840, ENSG00000235944, MIR6069, FAABTP, ENSG00000257808, SLC35B1, ENSG00000226970, CPLX1, H2AZ1, FAM199X, INTS8, TMEM51-AS1, SNORD84, COL7A1, CEP295, NKX6-3, MEST, AC010205.1, PMS1, LINC01260,
CCDC43, NKRF, ENSG00000206976, FAM227B, DNAJB6, RNA5SP47, CEBPG, LINC01888, CU104787.1, PPP6R2, MRPL49, CSNK1A1P1, PPP4R3A, SMC6, ATL2, AC103724.3, MTHFD1, SEC61A2, STMN3, PSMA7, CDK5RAP3, TM7SF3, DOHH, ARRB2, AC090607.5,
ENSG00000260455, COP1, ZNF318, INTS12, ENSG00000279619, RAC3, IKBKG, MYO15A, CSTBP1, TBC1D13, MSRA, NUDT14, ENSG00000271266, AURKC, MAGED1, CPNE7, MRPS11, NSG1, KDM2A, MFN1, PKMYT1, VPS53, TFE3, CRKL, PSMC2,
HRAS, ZNF503, KBTBD2, MRM2, PSMD8, FAM174B, MRPS15, OXR1, TEX22, MEIOC, CTR9, AC011510.1, PRECSIT, H4C16, SELENOM, KDM4C, TTC32, LLGL2, MARCHF7, TWSG1, CHST12, RSPH14, NACA, ZNF485, IFT27,
ZNF773, ZNF14, CRCP, ZNF12, TBP, VPS26C, GTPBP8, ENSG00000206168, KBTBD11-AS1, SSBP2, SGCE, ZNF708, GALNT14, WBP1, SNAP47, ITGB8, NCKAP5-AS2, SNHG29, ZNF23, COTL1, THRAP3, PRELID3B, HIPK1-AS1, ENSG00000268595, AGO4,
ATPSCKMT, HAUS2, ARNT, ACTN4, RPL8, PCDHB15, ENSG00000258539, SATB1, NCAPH, IQCN, TSPYL1, AL583810.3, DHFR, RSPH9, PATL2, ZBTB5, CIPC, GRAMD1A, PIK3R6, MCM7, PBX4, RNU12, DENND4A, AKAP19, EWSAT1,
DAB2, SRP72, ENSG00000280734, NALCN, AC008115.4, INPP5K, STAU1, PLAAT5, MIR4286, GNAO1, ENSG00000279114, ENSG00000254308, EPS15L1, AC006027.1, ENSG00000269139, PSMB8, MRPL52, TMPRSS4, AC128709.1, AC136475.9, PCDHGA4, ZNF700, ZNF335, PRR5L, SNHG16,
MYADML2, VPS26A, HSPH1, PDE7B-AS1, TSTD2, TPCN1, ITGB1, RIT1, SRSF4, GTF3C5, AEN, FGF5, FAM227A, ENSG00000277013, RPL23AP8, BCCIP, LY6S-AS1, CHAD, KNTC1, SLC33A2, CDK5, NR6A1, FZD3, TCP1, KCTD13,
TOMM6, DDX21, XRCC1, QKI, ZNF571-AS1, TRBV8-1, AGBL2, ANKRD42-DT, TRMT112, FRAT1, SLC25A36, ABCC10, DYNLT3, ALX4, THOC6, NUS1, SAMTOR, LIPT2, PGLS-DT, CAMK2N2, TEX55, ENSG00000256128, SLCO4C1, HMGN3-AS1, ATP5ME,
PCCB, CENPI, ADAMTS9-AS1, CCNB1, STK4-DT, SNORA7A, IGFN1, STOML2, FBXL16, TAL1, CCDC171, SHOX2, DAGLB, POMGNT1, ZNF75A, MT-CYB, FAM131A, SUMO2P12, TXNDC15, PSPH, MVD, MED9, CCNT1, PPP1R9B, FBXO42,
TAMM41, ENSG00000237879, NADK2, UBE4B, PLEKHB1, MIR4733, LOC124900422, MAP3K4, LBHD1, ENSG00000205794, PANK2, ENSG00000257818, BX323046.1, LRRIQ3, APRT, UFL1, FPGT, MIR4642, CCP110, RIPOR1, PTPN21, SGK3, ENSG00000272259, TFB1M, DUTP7,
LINC00652, SYTL1, TMPO-AS1, CCDC83, ZNF644, REEP3, SLC4A5, SNRK, AC023389.1, PPP4R4, CLCN5, PPT2, ITGA1, RAD51D, MBIP, KIF1B, EIF2D, LOC124902709, RALGAPA2, ARHGAP1, GLRX5, DGUOK, SNAI3-AS1, GAMT, HELQ,
MYBL2, TMEM126A, PTPN14, MITF, SLC51B, STAG3L5P, CTSK, ZUP1, DENND6B, ERCC6L, MIR191, ZNF367, EPS8, C11orf58, CYB5R2, SLCO5A1, PTPRN, ENSG00000266441, NCOR1, PCLAF, NPC1, POLD1, CASP2, HPRT1, ICMT,
TMED5, FAM161A, CFAP119, REL, ENSG00000237268, MIR5588, CCDC61, ENSG00000254678, FAM204A, KIAA1614, SNRNP40, GUSBP5, CD63, TOP1MT, ENSG00000225336, NCAM1, AC008991.1, CXCL1, ZNF20, HNRNPA1, ZFAND4, ZNF438, CDC50A, SFT2D3, FBXO34,
EFR3A, JAKMIP1-DT, KRT84, ENSG00000254929, PTGES2-DT, CEP290, FOXJ3, BORCS5, LINC01482, TRUB2, GPKOW, ZNF274, DNASE1L3, LRP3, DGKI, AL162431.1, MANEA-DT, C1orf216, KCTD16, DHX38, IFT140, MICAL2, NR2C2AP, ENSG00000259685, CBFB,
YTHDC1, ZEB1, PDHA1, AGA, TAPBPL, CDC25B, PAXBP1-AS1, PSMD12, PFKFB3-AS1, CCR7, PDCD6IPP2, GATA3-AS1, CGGBP1, ACSL4, BLM, SLC23A2, GFAP, LMBR1, ENSG00000271853, ZNF574, MRPS18A, AC078850.2, MEX3B, RNA5SP146, PDIA4,
DLG2, MAGOH-DT, DNAAF2, ENSG00000225978, NKAIN4, ENSG00000257839, PRH1, RPS25, SURF4, CNTNAP2, GZF1, CCDC30, SWT1, CIITA, AGPAT1, PSMD5, ENSG00000245958, IBA57, ADNP2, TMEM131, DDX55, KIAA1191, USP7, FIS1, HACE1,
VPS39, TBC1D17, NANP, EXOSC5, ITPR1-DT, AC022613.2, SLC9A6, PIP4P2, SYP, SAC3D1, AC114730.1, AC026191.1, DDX27, C9orf72, MT-ND4, HSD17B14, ENSG00000228956, MAGI2-AS3, ARV1, FAM25EP, TPRN, HAGLR, AC026954.3, LGALS8-AS1, SEC22A,
DSCC1, MXD3, PPP1R8, CENPS-CORT, CRY2, MTSS1, RPGRIP1L, CNBP, LOC124902453, ENSG00000213228, RBM33, MORN1, USP16, DISP1, HPN, ADIPOR2, LOC124906209, CLHC1, ENSG00000222448, FAM24B, ZBTB26, FNDC3A, RAB11FIP5, HERC5, ENSG00000259826,
ERCC3, MT-TN, AC135178.4, IL2RB, HASPIN, ATP8B2, TIGAR, AC011005.4, ENSG00000228667, ZNF566-AS1, CALHM6, ZNF143, EHMT2, VMA21, ENSG00000269145, H4P1, TOGARAM1, TSLIG1, FAM168B, AC078846.1, TMEM216, ZNF510, MIR4664, NGRN, AFDN,
C1orf35, ADO, AL358790.1, SNX31, MRPS17, CA10, PHF3, ZCWPW2, H6PD, MTCO1P3, MTMR11, HDGFL2, AC073263.2, NT5M, ENSG00000224086, PPP1R9A, LINC01785, ZNF747, PRH1-PRR4, ATP5F1E, HES2, PTP4A2, BCR, FAM32A, ENSG00000233246,
ZNF827, AMN1, NEDD9, THRB, ASPSCR1, IRF7, POLR2C, ENSG00000228801, PPDPFL, ATXN7L3B, NGLY1, GPSM2, ENSG00000271002, YAF2, CYRIB, JPH2, TMPRSS5, CAD, ZNF430, AP000769.2, ZNF3, WDR35, ZNF892, PAPSS1, TMPPE,
ATAD5, KDM4A, BUB1, TSC22D3, ENSG00000236021, SH2D6, HLF, CPPED1, ZNF524, TMUB1, PRPF6, GOT1-DT, NKIRAS2, ZFAS1, AL033528.2, TMEM268, RRS1, LINC03048, RIPK4, CACNA1A, FOXP1, ZSCAN2, ENSG00000249786, TIMP2, CALR3,
FAM219A, LOC102723834, TMCC2, AC005520.5, RNU6-225P, TENT5C, ENSG00000197099, CPSF3, EXOG, SCP2, HS2ST1, RESF1, MIR5093, DPP8, TRAPPC6B, ARMC10, M6PR, ZNF280A, SMARCE1, ENSG00000229407, LDAF1, ENSG00000278013, ENSG00000248423, ZNF182, SMARCAD1-DT,
EBF2, AC242426.3, KDM8, ENSG00000267570, AHCYL1, ATN1, RACK1, AC080013.5, LINC02590, CALU, ZNF622, ARHGAP11A, STEEP1, C1GALT1, PLAT, MAD2L2, MPHOSPH8, KIFBP, NFKBIA, PPP6C, COX6C, RPL31, LOC107986277, RPL23A, UCHL5,
SNORD118, ZHX2, IST1, TAF9B, POLR1F, PGBD1, TRIP6, SYNCRIP, LINC01694, THAP2, ALKBH6, CIAO3, ZNF225, LOC124909376, SLC25A10, H2BC6, DDRGK1, RCN3, LOC100287808, VPS36, FZD9, VRK1, MBOAT2, AL356652.1, RNU6-1101P,
SYCP2, ENSG00000225742, DDX11L10, Vault-3, H2AC11, DEDD, DPH6, IQGAP2-AS1, ENSG00000246250, UNC79, EEF1A1, DLAT, CHRNA1, HNRNPU, LINC01569, GTF2H3, RHEB, ATP6V0A4, CHAC1, LOC124900448, MIR4449, ZNF880, U2AF2, ANKHD1-DT, GORAB,
LETM1, IRS2, MDM4, FMNL3, SLC24A1, NECAB3, RN7SKP37, AL160291.1, ZNF813, ATP6V0CP3, SLC44A1, FAS, IL10RA, IL5, MRPS17P5, DENND5A, RNF144A, TDRD3, CD163L1, SNX6, LOC392145, NLGN2, DBF4B, MYO10, SERPINB1,
ENSG00000271991, AC110769.1, INTS3, ZNF418, H2BC11, CDC7, AGPS, KIRREL3, CERS2, HMX3, AQP6, IER3, ENSG00000227110, PSD3, PFKFB2, MIR4795, ARF3, ENSG00000234008, ZNF185, PDE8A, TMEM108, CIAO2B, SORD2P, ENSG00000232369, SAMD12,
C5orf24, TAF8, OXCT1, AC018521.3, AAMP, NRF1, ENSG00000255672, LOC105371773, PLAGL2, ABCC5-AS1, CIAO2A, CSNK1D, MOV10L1, RANGRF, RNF103, ENSG00000269540, RBM12B-DT, AC107294.1, WDR90, AC112211.1, COL8A1, C3AR1, MTG1, RN7SL100P, LINC01089,
ZBTB17, COG6, ABCF2, GTF2E1, ENSG00000154874, MAF1, SLC25A29, GPAM, RABEP2, PSMC3IP, WIPI1, TIGD2, ENSG00000259132, ZNF41, LINC02984, DUS2, CBR4, OR2T4, NRL, ENSG00000234350, RNU6-362P, ARFRP1, TAF3, MAP3K2-DT, LINC01818,
ENSG00000255517, ENSG00000255439, EDRF1-DT, TAF4B, PDAP1, TUBB4B, ENSG00000270982, RNA5SP535, MED26, RASA1, PCDHGA3, SNORA78, NLN, ENSG00000250115, LINC00664, ADCY5, DYM, HLA-F-AS1, SDHAP4, RSPRY1, WDR44, VTA1, NOP58, SMIM14-DT, GNA11,
SEPTIN7P13, NEMF, RPS6KB1, MIR141, SLC7A6, MNAT1, ENSG00000273340, ENSG00000203546, AC064801.1, LINC01194, ENSG00000248161, AC011445.2, PHF14, SNRNP25, LOC124907725, MRPL19, CRELD2, POLD3, RUSC2, GSDMD, RBMXL1, SPHK2, SSR4P1, SREK1, IGF2BP2,
HNRNPH3, PGAP1, CSNK1A1, HCG27, ICMT-DT, MAST2, SURF6, POM121L2, LYRM4, SPRING1, RABL3, TBC1D14, ACKR2, ATAD3A, RNF11, GALNT12, TMEM8B, ENSG00000254442, MT-TT, GOPC, ENSG00000256861, ZFPL1, POU2F3, DHX8, AL137796.1,
EPHX2, RDH14, FAM78B, TXNRD3, MON1A, AC100797.1, ZNF444, TECPR1, LURAP1, LEF1, ENSG00000253907, BTN2A1, POLR2I, LOC124900217, AL356488.2, MORN4, RAG1, AC008750.5, BCRP2, LINC01143, LINC03009, ZFAND1, ADAMTS8, EOLA1, AC108488.1,
KNCN, UTP6, PGAM5, SNU13, FOXC2, RPL36, ATF7, KCNT1, AL358176.4, MTFR1L, ENSG00000197943, SYNGAP1, TSPAN4, ENSG00000237021, MAPK1, RIPOR3-AS1, CRISPLD1, NAT1, LINC01275, DGKQ, TBC1D23, ENSG00000261672, IGF2BP2-AS1, ADAP1, POLR3A,
AMN1-AS1, AC022916.1, SLC12A2-DT, AZIN1, SH3GL1, RPP21, GSTCD, KIF19, CREB3L4, RUSC1, ZNF672, FEZF1, ITGB5, PCNX4, LOC122526780, MRPL44, VSNL1, U95743.1, ANK2, CCAR1, ENSG00000196826, ZMYND15, MRM1, EGR2, ZNF765,
DCP2, TRBC2, NAT9, IL18R1, FGL1, LOC100287290, S100B, ANAPC13, ALG11, PPP4R3B-DT, TRGV8, ENSG00000272869, AP1AR, ZNF841, RPL7, LOC400347, GUCY1B2, PIGG, LRATD2, AC005618.1, HCN3, GPS2, ENSG00000230866, CHKB, AC016831.1,
VPS37C, YAP1, PSMB6, ENSG00000260274, HOXA5, IRF2BPL, API5, ANKRD42, ENSG00000272994, RBM27-POU4F3, ACLY, NLRC5, ING2, TTC13, TFG, GDPGP1, GANAB, TSGA10, MRPS31P5, KCTD5, ENSG00000245330, EN2-DT, ZNF586, RALGAPA1, CASP8AP2,
AP003119.3, OVOS2P, SLC39A8, CLCC1, AC007378.1, ENSG00000255144, AC020922.4, ZNF66, LIF, AP001107.3, KIF3A, CNOT1, ANKRD54, AC108676.1, ENSG00000256632, SEC22C, SNRPC, SET, TRAM1, DEMA1, FAM222A-AS1, ACVR1C, KDM4B, EIF5A, ENSG00000140650,
ENSG00000219682, CSNK1E, PIMREG, SMIM30, HMOX2, AC022509.3, PET117, IDE, PTER, ENSG00000230438, GSN, ANKRD11-AS2, HYCC1, CISD2, LIMK1, SAP30BP, RPS5, GPT2, LOC388282, CCDC77, BAG4, FBXO9, STX18, AC009403.2, CEP70,
RCC2-AS1, NET1, SULT6B1, ENSG00000188280, DBT, BBS7, ENSG00000258748, LINC01607, HERC3, GNAI1, LRFN4, EIF4EBP1, ZKSCAN3, ZDHHC7, SEPTIN9, ENSG00000273674, RNF121, MBD3, AC061975.7, TIGD6, DDX19B, HOXB1, TRAV39, DLX1, CWF19L2,
SMG9, IFNGR1, ZBTB44-DT, NFYB, ENSG00000255139, ENSG00000251196, SHPRH, ARPC1A, NAA20, NOL4L, SPCS3-AS1, PTGER4, JKAMP, TMEM109-DT, DCK, ENSG00000258404, ANKRD17, IRF2BP2, TOP2A, HSPA1B, HNRNPLL, SAYSD1, VAV3, CERS4, AC112220.2,
SLC31A1, AKR7A3, AC079942.1, CCNB2, RNFT1-DT, RPS15A, TXNL4B, ENSG00000270504, MAP4K3-DT, S100A16, TERF1, BX284668.6, LAT, AL138831.2, AKAP11, ATP6V1G1, SMIM32, CHCHD4, SIRT2, ZNF101, JUP, MAML3, FLJ30679, TMEM132A, EMG1,
GYS1, ENSG00000225727, GMPR2, GTF3C4, PTRH1, KAZN, PIP5KL1, TAPT1-AS1, RALGAPB, AL136131.3, METAP1, ENSG00000229388, EIF3H, NBN, MRGBP, AL359710.1, ZNF747-DT, ENSG00000279044, DNAJC8, KAT2B, FSTL5, VAMP8, DCDC1, NSL1, ENSG00000254973,
RNA5SP528, AC078802.1, TRMT10B, RNASEK, ENSG00000270317, TSC1, GGA1, ZKSCAN4, ZSCAN16, ABCA5, COPS3, GLS2, AMIGO3, DNAJC12, OLMALINC, DNAJB14, LDHD, LOC105379388, SNORD46, C16orf46, TRIM27, DCAF5, BPNT1, ELOC, ENSG00000273571,
AKT2, SLC1A4, ACTR10, SMIM14, CLDN4, QSOX1, ABCC12, ENSG00000226074, LCLAT1, POLR2F, LOC105379224, PEDS1, DDX23, SOX12, EIF3I, SQLE, FMR1, WASHC2FP, CACUL1, NDUFB10, RNF31, AL731577.2, LOC124904710, EXT2, CEP170,
ADGRA3, GTPBP4, PALM2, ATG3, RUNX2, ENSG00000273677, CISD1, WBP2NL, NME1, RBSN, VAT1L, RN7SL556P, IL5RA, COL2A1, CCDC167, PSD, ZSCAN5A-AS1, NUCB1-AS1, NOB1, SNORA9, NEDD8, SAR1A, MAP2K2, ASIC3, SRP54,
EME2, ENSG00000283249, NTSR1, ATP5PF, GGCT, FBXL19, TEX19, PPP2R2A, ENOSF1, ENSG00000242948, CCT6B, CHAC2, IL23A, BRIX1, CCNK, ZNF770, CALCA, CCDC13, LINC02026, ZFYVE19, L3HYPDH, ENSG00000258677, RNU1-39P, ZNF148, PLAUR,
GPATCH2, RMI1, SKIC8, AC007638.1, ENSG00000178556, TAP2, ITGAE, DNM2, BACE2, FAR1, SDAD1P1, HTRA2, CEP112, TAGLN2, NECTIN3, TRIM47, NUDT9, MIR584, CNIH1, WASHC2C, ZNF609, RBAKDN, TIMM22, FBXO5, PFDN4,
UQCC2, RBM15-AS1, ENSG00000254010, NOL4, ZNF691-DT, RN7SL333P, PPP1R11, HOXD1, FBLN2, PRCC, XYLT1, CLEC2D, ZNF419, ACTR3, TSR2, AP001412.1, MAGEH1, AKIRIN2, SUDS3, R3HDM2-DT, AP001063.1, PTK2, SMIM10L1, MAD1L1, PIGU,
AC025187.1, KBTBD7, INTS1, PTPRG-AS1, PRKAG1, BTD, NIPSNAP2, MAP4, CCDC191, LOC101928557, GNL3L, LYPD6, ENSG00000214999, ENSG00000235084, CAMK1, ENSG00000230658, SUN2, CARD14, ENSG00000232983, SYS1-DBNDD2, LSM2, PPP1R37, IFNAR1, TNFRSF21, ENSG00000203706,
ENSG00000235214, RPS29P22, ZBTB44, MYH16, BCKDK, UBE2S, ENSG00000282988, LOC101929372, FBXW8, RPL5P5, UBC, SLC35D4, EIF4G1, TNFSF8, MIR3189, SLC4A1AP, CLTB, SEPTIN7P2, PIANP, PRKACA, SLC6A15, OGFOD1, ENSG00000248092, AFTPH, TMA7,
PSMD14-DT, ZNF491, ELF1, MED19, TFF3, LINC01778, ZDHHC17, ZNF655, ACSL6, IFT80, CITED1, ZFP36, FASTKD4, ZNF583, USP45, TMEM248, BZW1-AS1, RBM22, U2AF1L4, ZDHHC12, ZNF616, ENSG00000176933, SNUPN, ELMOD3, ZRANB2-DT,
SRPRA, TBC1D20, H2AC4, AMZ2P1, NFE2L2, SHANK2, BIRC5, ZNF486, DUSP28, LINC02288, AP001062.2, LATS1, PAQR4, TERB2, GSR, LINC02199, ZBBX, CYP2W1, MTM1, TEKT4, KLHL15, CAMKV, UBE2N, SCAF8, LZIC,
EIF2AK3-AS1, FAM110B, OSGEPL1-AS1, VTRNA1-1, ASAH2B, MS4A13, ATP6V0A1, AP000781.1, AC009812.1, LINC02848, PPAT, INTS13, VPS37A, ENSG00000231675, LOC124902752, ATRX, ITGAV, SMTN, AC084876.1, ENSG00000268750, FAM162A, NCBP2L, GDF9, TFAP2C, RAB13,
ENSG00000184220, SYNCRIPP1, ENSG00000267174, CLIP1, PSMC1P3, MSL3P1, ENSG00000237797, PLAG1, KHDC1L, MBP, AC068987.1, SON, AC109992.2, RLIM, LRCH3, PTK7, RAD51AP1, RPL13A, DNAJB4, DDAH2, STX11, IL1R1-AS1, POLR1A, GLOD4, SPRED2,
WWC2, AXIN1, BRINP2, ATP10D, CCDC18, ENSG00000261575, AC069213.1, IFIH1, AC094104.2, ENSG00000278400, ENSG00000282732, NME1-NME2, NNT, AC104662.2, CLMP, KREMEN1, MCTS1, AC069185.1, SLCO4A1, ENSG00000233328, ENSG00000235042, GLO1, RGMB-AS1, ADAP2, RPL17P11,
P3H1, OSBP, PRPF38A, AC083841.3, SRSF3, MPG, SLC25A42, SCAF1, AL137009.1, THAP8, AC009118.2, FDFT1, MPND, LOC124904917, AL109945.1, SCN5A, ENSG00000255663, GTSE1-DT, ENSG00000250562, ADARB2, FARP2, GAS6, ARL14EPP1, GFOD2, MYL6B,
IMPDH1, TRMT9B, FBXO7, FCGR2A, APOBEC3H, RSPO2, SETD5, PPP1R1C, ENSG00000253394, CSTF2, PGAP3, ETV4, GOT2, TFIP11, NCR3LG1, RAD51, B4GALT1, ENSG00000237438, TIMCC, KPNA6, ARHGEF9, FBXL4, SLC25A39, TSSK6, TRPC4AP,
ENSG00000270874, AL691403.2, ENSG00000256725, COX5A, MRPS25, PHOSPHO1, DDIT3, PTPRH, H2AC25, CREBBP, SLC43A1, ZBTB20, LMBRD2, STARD5, CFAP57, STYK1, SLF1, ARSI, AP006621.1, TAS1R1, AASS, DPF1, CES2, CYREN, QARS1,
LOC100419704, LOC107985020, ENSG00000225675, TTLL10, TALDO1, CUTC, TRPS1, PDSS2, C15orf61, SLC25A37, LINC01794, CHDH, PDZD7, ENSG00000279673, PIR, COA4, RPS25P3, AC007834.1, AC079313.2, CD22, MIRLET7I, RTCB, ATP6V1H, C8orf76, GRN,
GPR176-DT, MMACHC, NFKBIL1, RSL1D1, KCNJ5-AS1, LOC105372253, ENSG00000283253, GCDH, KRCC1, RBM45, PRAF2, MXRA7, ATP2B4, AMBRA1, DEPDC1-AS1, KCNIP2-AS1, NDRG2, ENSG00000237864, LINC01291, PDZD2, HMGXB4, ACAT1, PIGC, SAMD4B, MAT1A,
LLPH, RHOH, JRKL, SEMA4C, RAPGEF6, KIF25, ENSG00000237126, MAN1B1, SNORD115-3, DLGAP2, LNCOC1, EIF4G3, RPS18, ATF2, PPP1R2, SLC10A1, ENSG00000223768, NOL11, SEPTIN7P12, NRG2, CDAN1, THAP9-AS1, FAM153A, BZW2, STK16,
PSMB4, AC012564.1, AF106564.1, DIP2A, CALR, ACSL3, CHP1, KIF14, LINC01844, LYPD5, BRAP, ADRA1D, PPIP5K2, DDX19A, MAG, MX1, SNORD58B, PAK1, KIAA1586, RPS9, VPS51, HNRNPAB, SLC66A3, ZNF875, PAQR8,
GOSR1, LINC01551, KIAA0319L, RNASEH2B, MGP, LINC01516, RCCD1, PPP1R13L, ENSG00000266913, HPCAL1, STIP1, DCAF7, EPHA5, LINC00862, SRPK2, SLC60A2-DT, EIF3A, AC022034.4, ISOC1, MSANTD3, LPIN1, MLN, RNU6ATAC32P, SYBU, L3MBTL2,
COX6B1, FAM13C, ENSG00000258999, FAM20C, STXBP1, TXN, UGGT2, ARFGAP3, ZNF34, PDE9A, DRAM2, CHST1, TTC22, ERI1, AC010761.2, ENSG00000264920, GLS, B2M, PHAF1, MIR5188, TPR, AC093802.2, LAGE3, FGGY, DCAF12,
SLC38A1, TYW3, STK40, FBXW4, KEL, ENSG00000233858, AP003117.1, SLC16A3, ZNF436, PRMT3, SFXN4, METTL18, AC112907.3, MEPCE, TBC1D9B, SIAE, PPIB, NUB1, SNORA16A, DTNBP1, MRPS7, ENSG00000244879, PPP1R35, ZNF526, DCLRE1B,
MRPS16, RBM26-AS1, PRRX1, ELOVL2, SLC25A33, RASAL2-AS1, RPL5, CSMD3, RNA5SP222, CARS2, PPM1D, CLINT1, POR, H2AC8, RHOA, KCTD12, ZNF395, LYAR, ALG14, TOR1A, EIF4EBP3, PHYH, CIRBP, PC, EXOSC3,
POC1A, AL035427.1, ZBED8, PITHD1, FERRY3, HACL1, UBB, SPNS3, ARID2, CMTM7, HIVEP1, HPDL, SLC60A1, ELP4, AC002310.2, SUB1, ENSG00000219433, SRRM2, RBBP9, C9orf85, GPR137, RB1-DT, TOPORS, ADHFE1, AC100774.1,
ECI1, FNBP4, RUMY2, ENSG00000237249, ZNF285, ITFG2-AS1, TBCEL, GNB2, ENSG00000226954, RNF6, MMP14, TSSK3, TIMMDC1, LINC01909, FAM229B, TMEM242, HILPDA-AS1, ENY2, ENSG00000248693, DNAJC16, LINC02882, DBIL5P, PRPF39, SMARCAL1, CDCA7P1,
TECR, TAGAP-AS1, SLC27A2, DZANK1, ZSWIM6, CPEB1-AS1, ZNF786, ENSG00000265342, TBC1D8, LEMD3, EOLA2, ADAMTSL4, MYRIP, GRAMD2B, TFR2, APPBP2, APP-DT, COPZ2, ZNF446, TSNAXIP1, MAGEA12, LARP4, FYTTD1, KCNK2, AL589843.1,
RNU6-545P, PAIP2, POGK, TBX20, THAP4, ID2-AS1, CABIN1, NFATC2, SLC16A6, CHFR, MRPL9, ATP13A1, PRR14L, CFL1, NCOA4, ENSG00000164053, POU3F1, GMDS-DT, YIPF3, LOC124906712, TMEM70, UTP14A, TNFRSF6B, EDNRA, ZBTB21,
USP32, OLAH, MYADM, UBL7, ATPAF2, ENSG00000283390, ENSG00000270761, ENSG00000259709, SLC7A7, ENSG00000278953, COMMD3-BMI1, RUFY2, NDUFB3, TMEM69, AC051649.1, NRP2, AC010271.2, FBXL12, PEBP1, AC092720.1, JTB, ENSG00000235818, HRK, CHAF1A, EOGT,
ENSG00000273345, CD19, ANKRD49, THBS2, SUPT3H, ENSG00000283563, MAPK8, ST20-MTHFS, PANK3, TIAM2, EZR, AVPI1, EPG5, FTO, KCTD20, TAPT1, RDH11, SLC22A15, COX11, AC023509.3, SSBP1, MAK, MIR1915, CMTM3, GPRC5A,
ALG9, NKX1-2, HLA-G, SNRPA1-DT, ENSG00000266904, NCKAP1, LSM1, ENSG00000250933, PLEKHA8P1, AL365181.4, BROX, KNL1, POLR3G, ZNF35, SF3B5, ZNF594, ENSG00000228393, ENKD1, DIPK1C, TRIM36, TOX4, RPL36A-HNRNPH2, FBXW7, PLCB4, ROCK1,
GPBP1L1, AC011516.1, AC011840.3, TUSC3, FNDC5, ANKHD1, RN7SL693P, ENO3, TPPP3, LRP2BP, TBC1D16, MIR5194, ICAM2, IPMK, VIM-AS1, LINC02292, ZNF671, LOC105372430, TRANK1, GPR35, HCP5, ENSG00000229989, STX1A, MRPL12, POLI,
PPM1B, CASP3, KIRREL1, TLE2, SATB2-AS1, SERPINE1, BANP, MFAP2, PAX6, KMT2E, ENSG00000186448, WDR75, GTPBP2, UQCC3, UQCC4, FBXW2, DNMT1, BTG1, AC026471.4, RPL35AP, BTBD7, CCT7, CR382287.2, ZNF350, LOC124903031,
AC091965.1, TNS1, GOLGA5, AC108142.1, PDCL2, ENSG00000237453, ENSG00000145075, GPD2, C14orf119, DGKZ, ITPKC, FAM153CP, CTTNBP2NL, SLC25A26, ULK3, ST3GAL2, GPR180, AC008897.2, TBC1D4, OVCH1, FUT6, PROSER2-AS1, ZC3HC1, HEXIM2, CTSB,
ENSG00000227195, NFKBIZ, SCRIB, AGK-DT, ALKBH4, TXNRD2, NFATC2IP, PTK2B, CPEB4, ZNF554, FAM222B, ENSG00000275372, PER1, RNH1, AC137630.3, CFAP221, MEF2C, AC003991.1, SOX2-OT, RPL37P17, ADAM15, CBFA2T2, ACVR1, MAD2L1BP, SHC4,
ENSG00000272752, KITLG, KPNA4, MFSD11, ZNF578, CASP9, RAB33A, ZNF195, ENSG00000263307, SLC28A2-AS1, TDRKH, CCDC28B, DPY30, AC007390.2, LRRC2, CBARP, BLTP3A, ZNF626, UTP18, AC015912.1, HIF1AN, NOP53, ANKRD11, AC017104.1, GABPB1,
LOC100419741, CYB561D1, SETMAR, VBP1, SPDL1, UBE2W, TMEM80, ZFP41, SMIM47, ALDH1A2, ENSG00000230731, SLC15A4, PHC2, ENSG00000263293, GNG2, ROCK2, ATP5MC2, DPF3, LINC00028, AC022098.2, ENSG00000267604, PIP5K1A, ALYREF, HSD17B11, HECA,
MT-TS2, PICALM, PPP2CB, WDR1, CT55, ITGA9-AS1, MBNL1, LIG4, CHD3, LOC101928188, ENSG00000254067, INO80D, CNPPD1, ENSG00000272734, BRAF, CA12, EID1, SMYD3, PGBD4, ENSG00000277957, SUCO, PPP1R12A, TMEM79, DMTF1, PTPN1,
OSGEP, EID2, AC005586.2, KLHDC9, AP1G1, TSEN54, AP001007.3, LINC02593, PEX16, PCSK4, MTND1P15, ENSG00000261067, TMEM130, TSPAN31, GET3, PRMT9, WDFY1, MIR4654, STRAP, HEMK1, SUMO1, ERVFRD-1, C17orf67, ZNF594-DT, SRSF10,
NNMT, ENSG00000223734, ELOVL3, SLC26A1, DYNC2H1, MTBP, LINC00624, CHURC1-FNTB, CCDC88A, ZKSCAN8P2, CTNNBIP1, EAF1, AC007405.2, GLCCI1, NUP133, C9orf78, KIAA1217, ENSG00000255513, SMDT1, LYSMD1, FOXD1, SEPTIN7P9, TICRR, PSMD6, GGNBP2,
LOC100422399, NBR2, ACSS2, ZNF467, ENSG00000269469, TOB1-AS1, NCKAP1L, LOC102724877, ADORA1, GTF2E2, MAPK8IP2, TCF3, AC245884.8, GSTP1, LIMA1, LITAF, MFSD8, LINC01090, HIGD2B, ZNF324, TMC6, SAP18, CPED1, AL512625.2, H2AC20,
SDHAF1, LMOD1, PCGF2, SSTR5-AS1, AC020928.2, AC011586.1, NINJ2, ACTB, WWP1, MRPS34, CD55, EPC2, GALNS, ENSG00000244619, ZFPM1, LRFN3, RPN2, CNN1, RNU2-9P, ENSG00000273154, AP1B1, PHF13, RTN3, RBM34, UBE2V1P4,
TNKS, LINC02289, SNORD27, SYNGR3, PHF6, LINC00879, EIF4B, ZNF397, DENR, RPL39, DSP, HES4, AIRIM, CRYBB2P1, FBH1, ACAA2, CHMP5, LOC110467523, MEAK7, MRPS18B, MIR766, CLASP2, FDXACB1, METTL4, MS4A3,
CDKN2AIP, AGPS-DT, ENSG00000228293, LRRC34, WDR3, RSBN1L, LINC00659, ACTN1, MALSU1, HGS, WFIKKN2, CALB1, PDCD10, ERAP1, MYDGF, TBCD, NCSTN, CD74, ENSG00000250299, FUCA1, FAM216A, SLC27A5, DDX18, RAMAC, GEM,
TAF9, GLB1L, ZNF529-AS1, TRIM67, RABL6, MBL1P, ZHX1-C8orf76, ENSG00000255234, CNTROB, FES, ENSG00000225779, SLC11A2, PROCR, C22orf46P, RNF24, AC096666.1, PON2, KCNH5, UBE2G2, TMTC1, DRAM1, ZNF836, ZBED5, LCA5, PBRM1,
MIR1296, PTCD2, SUCLG2-DT, LINC02547, ENPP3, BNIP1, ENSG00000215447, PLAGL1, TBL1X, RUSF1-DT, KDSR-DT, LINC-PINT, TCP11L2, ATF6-DT, AC027307.1, ENSG00000262099, HTT, INO80C, SYT5, OXSR1, EXOC1, UBQLN1, FSTL3, CENPUP2, PFKP,
BBS5, LINC01271, CDC123, RNF25, BPIFA1, TSLP, TTC41P, SPRED3, S100A10, CD59, SNHG5, RNU4-84P, CHURC1, CAPN12, SLC15A3, WDR45B, CPM, ENSG00000246334, RAP1GDS1, TAF2, SLC30A6, MT-TQ, ENSG00000239523, ENSG00000257604, TOM1,
EBAG9, CEP83-DT, APOBEC3G, ENSG00000273796, ENSG00000227671, ENSG00000267149, COQ2, FMO4, LUC7L3, NSMCE1, AHSA1, ENSG00000229766, SUGCT, ZNF696, MED18, MIR100HG, LMTK1, ITSN1, ENSG00000278973, ZNF74, C15orf40, CAP1, MAPK15, DENND5B-AS1, TRA2B,
C1GALT1C1, CNN3, RNU6-728P, RN7SKP168, NEK11, SMKR1, ARMH4, AP001972.2, AC022784.6, ENSG00000227775, RAB1B, CIMIP6, CABP1-DT, ENSG00000269038, UBA52, PCMTD1, AL136984.1, DNAJB2, FUBP1, ARMC8, ENSG00000263396, MIOX, ZFAND2B, BBIP1, TMEM11-DT,
MTND4LP5, ENSG00000276805, AOC1, HNRNPA0, ENSG00000264845, GARS1, ACP6, GPD1L, HINT3, ZNF263, WNT5B, SNTG1, PNPO, ZNF219, PVALB, AHI1, MELTF-AS1, ENSG00000120341, PYGB, MYO1B, PTGES3L, ENSG00000228043, STAMBP, SNHG4, SKA3,
LRRC52, ENSG00000234076, FRMD5, SAV1, NDRG3, IL12A-AS1, ENSG00000268400, HSPG2, LNPK, APAF1, CASZ1, SNAI2, CARD10, AC073525.1, MPV17, RGS4, CXCL16, AC000058.1, ASH1L, AL139807.1, RAD54B, CD99L2, MKNK1, LIX1L-AS1, IQGAP1,
PELO, ZNF33A, PPFIBP1, UBR2, DEPDC1, ENSG00000241690, PRIM1, TXN2, ENSG00000249806, PELP1-DT, GSS, VAMP1, TMEM263, BCKDHA, M1AP, COASY, AC027644.3, CCDC152, CLCN6, RPL5P24, ORC4, ABHD16A, ZSCAN29, ODF2L, MESD,
ENSG00000279667, STRN4, PTPRF, SSTR5, ITPA, TIPE1, ENSG00000230710, ANKRD37, POLR2K, ENSG00000177822, ENSG00000267334, YJU2B, B3GALT1-AS1, AL662844.4, CDKAL1, ENSG00000264148, STX16, ZNF512, ENSG00000238290, MIR6827, ABCC8, LIPG, RN7SL687P, TRAF2, WEE1,
LINC01104, RPS6KB2, MIR3907, CHMP4B, PCAT7, SOX7, ASCC1, E2F5, PRDM8, MRPS5, MDFIC, RAN, PLEC, SDCBP, SCNN1B, DTD2, PCSK6, AC114803.1, SPEN, ENSG00000219329, WRNIP1, DCLRE1A, AL021878.2, ZNF621, SLC39A1,
SUV39H1, ENSG00000232912, MAN2B2, MIR6769A, CDC14B, H4C3, SRD5A3, LOC124901405, AC009486.1, ENSG00000257512, ABHD18, ADORA2A, METTL2B, MS4A7, ENSG00000282870, ZNF783, TUFT1, ENSG00000279063, CSTF1, TSC2, KIAA0930, AKR1B1, ARL2BP, PIWIL1, ZFAND3,
LRRC37A3, RPS17, AC015712.1, TP53INP2, GSN-AS1, USP39, PIGQ, ENSG00000243501, LRWD1, ZNF561, MIX23, LIN54, MIR199A2, STEAP1, PCOLCE-AS1, RNU6-239P, ATP2C1, PTS, ENSG00000232599, PEF1, AC134043.2, GCA, ITGA9, ACTL6A, DPYSL2,
ESYT1, GLUD2, GBX1, ROPN1L, KRT6A, HSPA4L, MRM3, URM1, CYB5R4, BIK, LSM10, TAB3, MTX1, NDUFB6, AL451007.2, PART1, ZC3H12A, ARSD, SLC10A7, SLAIN1, LINC00334, TMSB4XP4, RNU5A-8P, ELK4, LPGAT1,
ENSG00000231170, C16orf95-DT, ACTRT3, SCAP, MIMS1, CD164, AC009063.3, LOC124900270, SBNO2, TRIM45, TFAP4, ENSG00000253320, AC079305.3, TFB2MP1, UNC13D, PSAT1, AKNAD1, FAAP20, SYCE1, MLLT1, EXOSC8, AL162311.3, H1-5, MCRIP2, SEPTIN11,
PLCD1, KLC4, PMS2, POFUT2, GCSAML, GATD1, TSKU, CRK, AC009120.5, RMP64, CLN8, BRI3BP, ZSCAN32, ABHD6, EML6, AL136172.1, ZNF354A, ENSG00000215311, CYLD, LNC-LBCS, CXXC4-AS1, MED14, C10orf95-AS1, ENSG00000220949, SAMD15,
ANO1, ENSG00000237842, MFSD2B, LINC02550, USP6NL, ENSG00000273189, PSMA8, ENSG00000268133, ZYX, TUBB1, TMEM269, HIPK3, BNC2, CCDC174, CENPW, ARHGAP18, AC008686.1, GTSF1, CDCA5, YAE1, TIMM9, FST, ENSG00000280426, STMP1, AC092159.3,
PROZ, RXRB, AP3S1, RABGGTB, IMMP1L, LOC124902769, AC018680.1, RNU6-1243P, VCL, MTIF2, LOC124903101, AC110285.5, CR1L, COL13A1, CCDC86, MAEL, CCK, NSD1, LINC00662, TMEM68, MAP4K1, LARP7, CEP15, DOCK4, HADHA
